Organism: Mus musculus
Source: miEAA, NPInter mature

microRNAs (1):
mmu-miR-15a-5p

microRNA set: Ptpn20
